MPO Gene-Phenotype Associations
Organism: Mus musculus (genes given as human orthologs)
Source: Harmonizome
observed phenotypes of transgenic mice collected from mouse phenotyping studies

BASP1, CHRNE, KY, MIR206, SCYL1 (abnormal motor nerve collateral sprouting; aberrant response of a motor neuron to form new neuritic processes (sprouts) that emerge from the nodes of Ranvier or terminal arborizations in response to nerve injury (such as denervation), application of nerve toxin, or muscle inactivity (usually due to disease) (Mammalian Phenotype Ontology, MP_0004243))
FGF7, KL, MMP14, PAX2 (kidney cortex hypoplasia; underdevelopment or reduced size, usually due to a reduced number of cells, of the outer portion of the kidney, which contains the renal corpuscles, the renal tubules (except for parts of the loop of Henle which descend into the renal medulla), blood vessels and cortical collecting ducts (Mammalian Phenotype Ontology, MP_0011360))
BMPER, PTCH1, TBX15, WNT7A (scapular bone foramen; presence of a hole in either or both of the large, flat bones of the back part of the shoulder (Mammalian Phenotype Ontology, MP_0004342))
DBX1, KDM6B (abnormal pre-botzinger complex morphology; any structural anomaly of the group of interneurons within the medulla oblongata's ventral respiratory group that are important for the generation of ventilatory (inspiratory) rhythmogenesis (Mammalian Phenotype Ontology, MP_0010745))
ALG10, CHD7, ESPN, MYO7A, SLC26A5, USH1G (absent cochlear microphonics; absence or loss of the bioelectric potentials produced by the hair cells of the organ of Corti in response to sound (Mammalian Phenotype Ontology, MP_0004413))
ADRA2A, ENTPD1, HRH3, NR2F6 (abnormal synaptic norepinephrine release; aberrant secretion across synapses of this widespread central and autonomic neurotransmitter, the principal transmitter of most postganglionic sympathetic fibers and of the diffuse projection system in the brain arising from the locus ceruleus (Mammalian Phenotype Ontology, MP_0005447))
ESR1, FSHR, HOXA13, KISS1R, LHX9, PROKR2 (small vagina; decrease in the size of the female reproductive canal located between the uterus and the vulva (Mammalian Phenotype Ontology, MP_0008983))
APC, HTATIP2, MLH1, POLE, SMURF2, SSBP2 (increased small intestine adenocarcinoma incidence)
LYST, MSX2, TP53 (delayed hair regrowth; slow initiation and asynchrony of the hair growth cycle (anagen) after catagen phase (Mammalian Phenotype Ontology, MP_0000423))
PITX2 (axial mesoderm hypoplasia; underdevelopment or reduced size, usually due to a reduced number of cells, of the part of the middle of the three primary germ layers of the embryo which includes the prechordal mesoderm and the chordamesoderm and gives rise to the prechordal plate and to the notochord (Mammalian Phenotype Ontology, MP_0012273))
AGTR2, MAS1, PTGS1 (increased renal vascular resistance; greater than the normal force opposing blood flow in the kidney blood vessels (Mammalian Phenotype Ontology, MP_0005531))
GCM1, GPC3, IL10, MLST8, RICTOR (increased placental labyrinth size; increase in the size of the structure where embryonic blood vessels are surrounded by trophoblast cells and maternal blood (Mammalian Phenotype Ontology, MP_0011520))
FSHR, HEXB, PAX8, SLC22A5, SLC4A2 (abnormal corpus epididymis morphology; any structural anomaly of the body of the epididymis (Mammalian Phenotype Ontology, MP_0002661))
CAV1, DCBLD2, ID1 (abnormal lung endothelial cell proliferation; altered ability of an endothelial cell in the pulmonary vasculature to undergo expansion by cell division (Mammalian Phenotype Ontology, MP_0011138))
KY, NFATC3, SELENON (decreased extensor digitorum longus weight; reduction in the weight of the penniform muscle of the lateral front part of the leg responsible for extension of the toes and dorsiflexion of the ankle (Mammalian Phenotype Ontology, MP_0009424))
CACNA1E, CACNA2D1 (increased channel response threshold; increase in the value at which a stimulus first elicits a recordable response recorded from ion channels (Mammalian Phenotype Ontology, MP_0003489))
ATG16L1, MEFV, NLRP3 (increased interleukin-18 secretion; increase in the production or release of a cytokine which enhances the cytotoxic activity of NK cells and cytotoxic T-cells and appears to play a role both as neuroimmunomodulator and in the induction of mucosal immunity (Mammalian Phenotype Ontology, MP_0008684))
APAF1, CD81, CUX2, FARP2, FGF2, SMARCA1 (thickened cerebral cortex; increased depth of the mantle covering the surface of the cerebral hemispheres (Mammalian Phenotype Ontology, MP_0000789))
CYP19A1, GNRHR, LRP2 (abnormal circulating dihydrotestosterone level; aberration in the blood concentration of a potent androgenic metabolite of testosterone (Mammalian Phenotype Ontology, MP_0003508))
FGF10, FGFR2, SIM2 (short palate; Distance between the labial point of the incisive papilla to the midline junction of the hard and soft palate more than 2 SD below the mean (objective) or apparently decreased length of the hard palate (subjective). (Human Phenotype Ontology, HP_0010290))
APC2, CEND1, KCNA2, MTMR2, SNCA (long stride length; increased average distance between steps (Mammalian Phenotype Ontology, MP_0010540))
GBX2, POFUT2, RASIP1, TGFB1, VEGFA (abnormal vascular endothelial cell differentiation; anomaly in the process whereby a relatively unspecialized cell acquires specialized features of an endothelial cell (Mammalian Phenotype Ontology, MP_0003543))
TRAF3IP2 (increased submandibular gland size; increased size of either of the large major salivary glands situated beneath the mandible (Mammalian Phenotype Ontology, MP_0009521))
TCF21 (impaired branching involved in alveolar sac morphogenesis; partial or complete failure of the process in which the terminal alveolar sacs are generated (Mammalian Phenotype Ontology, MP_0011038))
TBX3, TBX4 (small hindlimb buds; reduced size of the limb bud that normally develops into a hindlimb (usually the leg or back limb in mammalian species) (Mammalian Phenotype Ontology, MP_0013169))
CHRNA7 (abnormal airway basal cell differentiation; abnormal or arrest of differentiation of the long-lived multipotent stem cell population of the pseudostratified airway epithelium; changes in the lineage choice of BCs or their undifferentiated daughters might contribute to the mucous cell hyperplasia, metaplasia or squamous metaplasia seen in many respiratory disorders (Mammalian Phenotype Ontology, MP_0011114))
CYS1 (ectopic pancreatic acinar cells; abnormal position of one or more of the secretory cells of the exocrine pancreas that produce fluid containing digestive enzymes (Mammalian Phenotype Ontology, MP_0009157))
KEL (abnormal erythrocyte potassium level; anomaly in the amount in red blood cells of potassium (Mammalian Phenotype Ontology, MP_0012369))
DRD2 (short uterine horn; length reduction or truncation of either one of the pair of tubular extensions from the uterine body where the uterus and the uterine tubes meet (Mammalian Phenotype Ontology, MP_0009089))
NKX3-2, SATB2 (abnormal hyoid bone body morphology; any structural anomaly of the main curve of the hyoid bone, from which the horns extend (Mammalian Phenotype Ontology, MP_0009917))
